PMC10103953-media-3.xlsx-up-gene
Homo sapiens, Enrichr library Rummagene signatures

Study: PMC10103953
Set type: gene sets mined from supplementary tables of open-access papers
Resource: https://rummagene.com/

Labelled up (292):
ABL2, ADAMTS1, ADAMTS9, AFF4, AKIRIN2, ANGPT2, ANKRD10, ANXA5, ARHGEF2, ARID4B, ARID5B, ARL13B, ARL5B, ARL8B, ASAP1, ATF3, ATP13A3, ATP1B3, BAG3, BAZ1A, BHLHE40, BRD2, BTG1, C2CD4B, CAV1,
CCDC186, CCDC59, CCNL1, CDKN1A, CEBPB, CHD1, CHD2, CHIC2, CHMP1B, CLK1, CLMP, CNBP, CNRIP1, COL4A1, CPNE8, CREB5, CREBRF, CREM, CSRNP1, CSRP2, CTNNAL1, CTSL, CTSV, CWC25, CXCL1,
CXCL2, CXCL3, CYLD, DAB2, DDIT3, DDIT4, DDX21, DDX5, DENND4A, DHX36, DNAJA1, DNAJB1, DNAJB4, DNAJB9, DNTTIP2, DUSP5, EDNRB, EFNB2, EGR1, EIF2AK3, EIF4A2, EIF5, EPAS1, EPC1, ERO1B,
ETF1, ETS1, ETS2, ETV3, FGF2, FGFR1, FNDC3A, FOS, FOSB, FTL, G0S2, GABARAPL1, GABARAPL3, GADD45A, GADD45B, GADD45G, GEM, GNG11, GNL3, GPBP1, H1-4, H4C1, H4C11, H4C12, H4C13,
H4C14, H4C15, H4C16, H4C2, H4C3, H4C4, H4C5, H4C6, H4C8, H4C9, HBEGF, HBP1, HES1, HIVEP1, HIVEP2, HMOX1, HNRNPC, HNRNPCL1, HNRNPCL2, HNRNPCL4, HNRNPH1, HNRNPH3, HSP90B1, HSP90B2P, HSPA13,
HSPA1A, HSPA1B, HSPA5, HSPA9, HSPH1, ICAM1, ID3, IER5, IFI27, IFI27L1, IFI27L2, IFRD1, IGFBP7, IL1R1, IL6, INHBA, INO80D, INSIG1, IRAK2, IRF1, ITPRIP, JMJD1C, JMY, JUN, JUNB,
KBTBD2, KDM6B, KLF10, KLF4, KLF9, KMT2E, LGALS1, LGMN, LIF, LIMS1, LMO4, MAFG, MAP1LC3B, MAP1LC3B2, MAP2K3, MCL1, MEDAG, MMP3, MNDA, MT1X, MT2A, MTHFD2, NAMPT, NASP, NAV2,
NDRG1, NFAT5, NFE2L2, NFIL3, NFKB1, NFKBIA, NFKBIZ, NIBAN1, NOP58, NR3C1, NR4A1, NR4A2, NSRP1, NUCLEOLIN, ODC1, OSER1, PABPC1, PABPC3, PCF11, PDE4B, PGM3, PIM1, PLIN2, PNN, PNPLA8,
PNRC1, POM121, POM121B, POM121C, PPP1R10, PPP1R15A, PPP1R15B, PPP1R18, PRNP, PRPF38B, PRRX1, PTGS2, PXDC1, PYHIN1, RAB21, RAB5A, RASSF8, RB1CC1, RBBP6, RBM39, REL, RND3, RPL13A, RPL23, RPS20,
RSF1, RSRC2, RYBP, SDCBP, SDE2, SEC24A, SELENOK, SENP6, SERPINE1, SERPINE2, SERTAD1, SESN2, SETD5, SFPQ, SKIL, SLC30A1, SLC39A14, SLC43A3, SNX9, SOCS3, SOD2, SON, SPAG9, SPARC, SPRY2,
SQSTM1, SRGAP1, SRGN, SRRM2, SRSF7, TAF1D, TAF7, TASOR2, TBC1D15, TCEAL9, TFPI2, TIMP3, TIPARP, TNFAIP3, TNFAIP6, TOP1, TOPORS, TP53BP2, TRA2A, TRA2B, TRIB1, TSPYL2, TXLNG, TXNRD1, UBL3,
USP12, USP36, VEGFA, VIM, WAC, WSB1, WTAP, YME1L1, YTHDC1, ZBTB10, ZBTB21, ZBTB43, ZEB1, ZEB2, ZFP36, ZNF267, ZNF800
